Organism: Homo sapiens
Source: miEAA, TransmiR Transcription factors precursor

microRNAs (443):
hsa-let-7a-1, hsa-let-7a-2, hsa-let-7d, hsa-let-7f-1, hsa-mir-100, hsa-mir-10395, hsa-mir-10396a, hsa-mir-10398, hsa-mir-103a-2, hsa-mir-10400, hsa-mir-10522, hsa-mir-10523, hsa-mir-10526, hsa-mir-106b, hsa-mir-1178, hsa-mir-1180, hsa-mir-1183, hsa-mir-1207, hsa-mir-12118, hsa-mir-12133, hsa-mir-12136, hsa-mir-1226, hsa-mir-1236, hsa-mir-1243, hsa-mir-1244-1,
hsa-mir-1245a, hsa-mir-1245b, hsa-mir-1248, hsa-mir-1252, hsa-mir-1255a, hsa-mir-1255b-2, hsa-mir-125b-1, hsa-mir-1270, hsa-mir-1273h, hsa-mir-1276, hsa-mir-1278, hsa-mir-128-1, hsa-mir-1284, hsa-mir-1288, hsa-mir-1291, hsa-mir-1296, hsa-mir-1302-10, hsa-mir-1302-11, hsa-mir-1302-2, hsa-mir-1302-3, hsa-mir-1302-5, hsa-mir-1306, hsa-mir-146a, hsa-mir-146b, hsa-mir-148b,
hsa-mir-149, hsa-mir-151a, hsa-mir-1538, hsa-mir-1539, hsa-mir-155, hsa-mir-15a, hsa-mir-16-1, hsa-mir-17, hsa-mir-181a-1, hsa-mir-181a-2, hsa-mir-181b-1, hsa-mir-181b-2, hsa-mir-185, hsa-mir-18a, hsa-mir-190a, hsa-mir-1910, hsa-mir-1913, hsa-mir-1914, hsa-mir-199a-2, hsa-mir-19a, hsa-mir-19b-1, hsa-mir-20a, hsa-mir-21, hsa-mir-211, hsa-mir-2116,
hsa-mir-214, hsa-mir-216a, hsa-mir-218-1, hsa-mir-218-2, hsa-mir-219a-1, hsa-mir-22, hsa-mir-2277, hsa-mir-23a, hsa-mir-23c, hsa-mir-24-2, hsa-mir-2467, hsa-mir-25, hsa-mir-27a, hsa-mir-28, hsa-mir-296, hsa-mir-298, hsa-mir-29b-2, hsa-mir-29c, hsa-mir-301a, hsa-mir-3064, hsa-mir-30a, hsa-mir-30c-1, hsa-mir-30c-2, hsa-mir-30e, hsa-mir-3115,
hsa-mir-3116-1, hsa-mir-3117, hsa-mir-3124, hsa-mir-3125, hsa-mir-3126, hsa-mir-3133, hsa-mir-3134, hsa-mir-3142, hsa-mir-3145, hsa-mir-3146, hsa-mir-3148, hsa-mir-3152, hsa-mir-3155a, hsa-mir-3157, hsa-mir-3159, hsa-mir-3162, hsa-mir-3163, hsa-mir-3167, hsa-mir-3170, hsa-mir-3171, hsa-mir-3174, hsa-mir-3175, hsa-mir-3176, hsa-mir-3177, hsa-mir-3178,
hsa-mir-3179-1, hsa-mir-3179-2, hsa-mir-3179-3, hsa-mir-3181, hsa-mir-3183, hsa-mir-3188, hsa-mir-3193, hsa-mir-3194, hsa-mir-3198-2, hsa-mir-32, hsa-mir-320a, hsa-mir-320b-2, hsa-mir-320e, hsa-mir-335, hsa-mir-339, hsa-mir-342, hsa-mir-345, hsa-mir-34a, hsa-mir-3610, hsa-mir-3611, hsa-mir-3613, hsa-mir-3614, hsa-mir-3618, hsa-mir-3648-2, hsa-mir-3650,
hsa-mir-3651, hsa-mir-3654, hsa-mir-3659, hsa-mir-365b, hsa-mir-3660, hsa-mir-3661, hsa-mir-3666, hsa-mir-3668, hsa-mir-3678, hsa-mir-3686, hsa-mir-3688-2, hsa-mir-3691, hsa-mir-3909, hsa-mir-3916, hsa-mir-3926-1, hsa-mir-3926-2, hsa-mir-3928, hsa-mir-3936, hsa-mir-3940, hsa-mir-3942, hsa-mir-4260, hsa-mir-4263, hsa-mir-4281, hsa-mir-4289, hsa-mir-4312,
hsa-mir-4329, hsa-mir-4420, hsa-mir-4423, hsa-mir-4435-1, hsa-mir-4435-2, hsa-mir-4439, hsa-mir-4440, hsa-mir-4441, hsa-mir-4442, hsa-mir-4444-1, hsa-mir-4448, hsa-mir-4452, hsa-mir-4458, hsa-mir-4463, hsa-mir-4470, hsa-mir-4479, hsa-mir-4485, hsa-mir-4492, hsa-mir-4496, hsa-mir-4504, hsa-mir-4506, hsa-mir-4511, hsa-mir-4512, hsa-mir-4516, hsa-mir-4517,
hsa-mir-4518, hsa-mir-4523, hsa-mir-4525, hsa-mir-4529, hsa-mir-454, hsa-mir-4633, hsa-mir-4639, hsa-mir-4648, hsa-mir-4650-2, hsa-mir-4651, hsa-mir-4657, hsa-mir-466, hsa-mir-4673, hsa-mir-4674, hsa-mir-4676, hsa-mir-4688, hsa-mir-4690, hsa-mir-4691, hsa-mir-4706, hsa-mir-4710, hsa-mir-4712, hsa-mir-4721, hsa-mir-4723, hsa-mir-4725, hsa-mir-4727,
hsa-mir-4729, hsa-mir-4730, hsa-mir-4744, hsa-mir-4745, hsa-mir-4748, hsa-mir-4750, hsa-mir-4751, hsa-mir-4755, hsa-mir-4756, hsa-mir-4757, hsa-mir-4762, hsa-mir-4774, hsa-mir-4782, hsa-mir-4785, hsa-mir-4793, hsa-mir-4794, hsa-mir-4796, hsa-mir-4800, hsa-mir-4803, hsa-mir-4804, hsa-mir-486-1, hsa-mir-4999, hsa-mir-5003, hsa-mir-5009, hsa-mir-5047,
hsa-mir-5087, hsa-mir-5088, hsa-mir-5091, hsa-mir-5092, hsa-mir-5094, hsa-mir-5187, hsa-mir-5188, hsa-mir-5191, hsa-mir-5197, hsa-mir-548aa-2, hsa-mir-548ac, hsa-mir-548aj-1, hsa-mir-548ao, hsa-mir-548aw, hsa-mir-548bb, hsa-mir-548d-1, hsa-mir-548e, hsa-mir-548h-3, hsa-mir-548p, hsa-mir-548s, hsa-mir-548u, hsa-mir-549a, hsa-mir-550a-1, hsa-mir-554, hsa-mir-558,
hsa-mir-5587, hsa-mir-568, hsa-mir-5682, hsa-mir-5688, hsa-mir-569, hsa-mir-5690, hsa-mir-5695, hsa-mir-5702, hsa-mir-5706, hsa-mir-571, hsa-mir-581, hsa-mir-583, hsa-mir-584, hsa-mir-585, hsa-mir-590, hsa-mir-603, hsa-mir-604, hsa-mir-605, hsa-mir-6079, hsa-mir-6090, hsa-mir-612, hsa-mir-6124, hsa-mir-6125, hsa-mir-613, hsa-mir-6132,
hsa-mir-616, hsa-mir-619, hsa-mir-620, hsa-mir-625, hsa-mir-627, hsa-mir-629, hsa-mir-637, hsa-mir-638, hsa-mir-639, hsa-mir-640, hsa-mir-642a, hsa-mir-642b, hsa-mir-643, hsa-mir-647, hsa-mir-649, hsa-mir-6505, hsa-mir-6509, hsa-mir-6510, hsa-mir-6513, hsa-mir-6514, hsa-mir-6515, hsa-mir-6516, hsa-mir-6529, hsa-mir-658, hsa-mir-661,
hsa-mir-663a, hsa-mir-671, hsa-mir-6716, hsa-mir-6719, hsa-mir-6721, hsa-mir-6728, hsa-mir-6729, hsa-mir-6730, hsa-mir-6731, hsa-mir-6735, hsa-mir-6737, hsa-mir-6739, hsa-mir-6745, hsa-mir-6747, hsa-mir-6748, hsa-mir-6749, hsa-mir-6750, hsa-mir-6751, hsa-mir-6752, hsa-mir-6754, hsa-mir-6755, hsa-mir-676, hsa-mir-6762, hsa-mir-6765, hsa-mir-6769a,
hsa-mir-6773, hsa-mir-6774, hsa-mir-6779, hsa-mir-6782, hsa-mir-6785, hsa-mir-6786, hsa-mir-6788, hsa-mir-6791, hsa-mir-6793, hsa-mir-6796, hsa-mir-6797, hsa-mir-6798, hsa-mir-6799, hsa-mir-6800, hsa-mir-6801, hsa-mir-6802, hsa-mir-6803, hsa-mir-6804, hsa-mir-6806, hsa-mir-6809, hsa-mir-6810, hsa-mir-6814, hsa-mir-6816, hsa-mir-6817, hsa-mir-6818,
hsa-mir-6819, hsa-mir-6821, hsa-mir-6823, hsa-mir-6824, hsa-mir-6827, hsa-mir-6829, hsa-mir-6831, hsa-mir-6833, hsa-mir-6835, hsa-mir-6837, hsa-mir-6839, hsa-mir-6840, hsa-mir-6842, hsa-mir-6843, hsa-mir-6848, hsa-mir-6853, hsa-mir-6854, hsa-mir-6855, hsa-mir-6856, hsa-mir-6859-1, hsa-mir-6859-3, hsa-mir-6869, hsa-mir-6871, hsa-mir-6876, hsa-mir-6878,
hsa-mir-6881, hsa-mir-6882, hsa-mir-6883, hsa-mir-6889, hsa-mir-6894, hsa-mir-6895, hsa-mir-7-1, hsa-mir-711, hsa-mir-7113, hsa-mir-7151, hsa-mir-7156, hsa-mir-7159, hsa-mir-759, hsa-mir-761, hsa-mir-7706, hsa-mir-7844, hsa-mir-7850, hsa-mir-7855, hsa-mir-802, hsa-mir-8063, hsa-mir-8066, hsa-mir-8067, hsa-mir-8071-1, hsa-mir-8075, hsa-mir-8082,
hsa-mir-8086, hsa-mir-887, hsa-mir-92a-1, hsa-mir-92b, hsa-mir-93, hsa-mir-935, hsa-mir-936, hsa-mir-937, hsa-mir-938, hsa-mir-941-1, hsa-mir-941-2, hsa-mir-941-3, hsa-mir-941-4, hsa-mir-941-5, hsa-mir-942, hsa-mir-9718, hsa-mir-9898, hsa-mir-9986

microRNA set: PBX3
